Structure: dorsal funiculus
Species: Danio rerio
Database: Alliance of Genome Resources curated wild-type expression
Identifier: ZFA:0000501
Synonyms: funiculus dorsalis
Parent terms: is a anatomical entity; is a multi-tissue structure; part of spinal cord
Aspect: zebrafish anatomy

Genes expressed here (2):
- abhd12 (abhydrolase domain containing 12, lysophospholipase): (Adult, RNA in situ) PMID:27890673
- mpz (myelin protein zero): (Adult, immunohistochemistry) PMID:21452240; (Larval:Days 21-29, immunohistochemistry) PMID:21452240
